microRNA set: regulation of metanephric nephron tubule epithelial cell differentiation (GO:0072307)
Species: Mus musculus
Database: miEAA, GO Annotations indirect mature

microRNAs (18):
mmu-miR-760-3p, mmu-miR-26a-5p, mmu-miR-344d-3p, mmu-miR-297a-5p, mmu-miR-344g-3p, mmu-miR-485-5p, mmu-miR-879-5p, mmu-miR-410-3p, mmu-miR-223-3p, mmu-miR-324-3p, mmu-miR-124-3p, mmu-miR-3470a, mmu-miR-375-3p, mmu-miR-1962, mmu-miR-149-5p, mmu-miR-344e-3p, mmu-miR-129-5p, mmu-miR-335-3p
